# decreased RNA level during cellular response to diethyl maleate

Organism: Schizosaccharomyces pombe
Source: PomBase single-locus phenotype annotations

A cell phenotype observed in the vegetative growth phase of the life cycle in which the amount of RNA measured in a cell during a cellular response to diethyl maleate is lower than normal. Total RNA or a specific RNA may be affected.

Genes whose perturbation gives this phenotype (1):
- pap1 (DNA-binding transcription factor, oxidative stress-responsive Pap1/Caf3): pap1delta (deletion, quantitative PCR) PMID:17725619

Identifier: FYPO:0004134
Synonyms: decreased RNA level during cellular response to DEM; decreased RNA level during cellular response to diethyl maleate during vegetative growth; decreased transcript level during cellular response to diethyl maleate; reduced RNA level during cellular response to diethyl maleate
Parent terms: is a decreased RNA level during vegetative growth
